PMC7946690-40618 2020 Article 1381.nxml--AR mRNA Expression AR
Homo sapiens, Enrichr library Rummagene transcription factors

Study: PMC7946690
Set type: gene sets mined from supplementary tables of open-access papers
Resource: https://rummagene.com/

Genes (19):
ACAT1, ELOVL6, FAS, GCK, GYS2, HMGCR, HMGCS1, IRS1, PGM1, PLIN1, SCD, SLC2A2, SLC2A4, SNAP23, SREBF1, SREBF2, STEAP4, STX5, VAMP4
